Organism: Homo sapiens
Source: Harmonizome dataset TargetScan Predicted Conserved microRNA Targets
Set type: microRNA
Association: target gene-microRNA associations predicted using conserved miRNA seed sequences
Measurement: association by computational motif search

Genes (643):
WNT16, HACD2, LAPTM4A, NPAS3, PDCD10, PCGF2, JAKMIP2, ATF7, LCOR, PPP6R2, EIF5, SUN2, ZFPM2, OTUD4, MYH9, SLC26A7, MBOAT1, GABRG2, TDG, EVA1A, DYRK2, PPP2R3C, C2CD5, THSD7A, BCLAF3,
ATL2, VAV3, ENSA, RBAK, NEDD9, ZNF654, CHD1, AJUBA, TRIAP1, NF1, FEZF1, CACNA2D1, HACD3, DICER1, ARMC1, OLFM1, ANO3, ZBTB10, RAB11FIP2, GIT2, PDE8B, PPP4R3B, RAI14, GPR12, SDCBP,
UPF2, NRP2, AGFG1, TSHZ2, MYNN, RCAN1, SH3BP4, ZNRF2, TBKBP1, LONRF3, GPC6, TMEM47, MED26, NDEL1, SLC12A6, ATP1B2, SPATS2L, PPIP5K2, ADCYAP1, SNX3, CDK12, PLEKHF2, SH3BP5, RNF38, ANK1,
SHC3, DDX18, MARCHF3, GALNT13, PHYHIPL, HERC2, KDM7A, FOXP1, CPEB3, SEPTIN6, FLOT2, FUCA2, NUP50, DLX6, DUS1L, DCBLD2, CUL4A, HIC2, TPD52, MBNL2, SMARCE1, ACVR2B, GATAD2A, CDK8, POGLUT1,
CDK14, HSDL1, NPAS2, PRRT2, SGMS2, FERMT2, TGM3, MEF2D, LRP2, ZNF711, DLG5, SNRK, TGFBR2, SYT6, NFIA, ARMC8, KIF5A, TWF1, SRGAP1, ITSN1, TLE4, DISC1, N4BP1, RS1, NDRG4,
YWHAH, ST13, RBM24, FAM117B, ZBTB34, WASHC4, UMOD, CLOCK, PRKCE, AQP11, VPS4A, ATP13A3, SLC20A2, SATB2, KIF21A, ASH1L, GPCPD1, UBE4A, KIF23, CEP85L, HPSE2, SCML4, FBXO10, CAB39, COBLL1,
SCAMP5, PCGF5, ARIH2, SYDE2, GOPC, RAB1B, SUSD6, HMGA1, SYT10, HELZ, FAM217B, GABRB1, SALL4, KIF5C, PDIK1L, ZNF566, NSG1, CLIP1, PPP6C, NOVA1, VCL, NOTCH2, ALAD, PHKA1, PAG1,
ETNK1, ST3GAL2, SLC35G1, C12orf76, ZNF652, MFN2, FASN, SNCG, CAPZA2, AGO1, ELK4, SLC9A8, USF3, TMEM260, SCN2A, PLA2G2F, IRF2BP2, FGF2, BCL11A, USP42, CORO2B, ZC3H7B, WNT3A, DESI1, DYNC1LI2,
PDE3B, ARL8A, ZBTB39, SLC2A3, TSPAN5, TGFBR3, CACNA1E, MAP3K21, IGSF3, CD207, CELSR2, ANKRD52, CSNK1G2, EPHA3, SYNDIG1, PTH, CHD6, ACTR2, SH2D2A, FAT4, LOC728392, SH3GL2, ARNT, PDK4, VCAN,
UGGT1, SETD1B, ZMYM2, BDNF, LRP1B, RNF125, PNISR, ST8SIA3, YTHDC1, PCDH17, ESR1, STAG1, AMOT, TM7SF3, ESRRA, SBDS, AKAP12, FAM81A, SALL1, ABHD2, SVEP1, MTMR3, RSPO3, CASK, VAMP4,
AXIN2, ZHX3, RPGRIP1L, OSCP1, NAV2, RAP2C, FBXW7, GGA3, ASPNAT, DLL1, LATS2, PLCB1, GATAD2B, SINHCAF, GNS, MIGA1, FSTL4, MBNL1, RNF157, VAMP1, MN1, MTUS2, CHIC1, CLCN5, WNK1,
GLUD1, RPS6KA3, UBE2J1, ZCCHC2, TJP1, UBL3, SPIN1, VEGFD, SIX4, SIPA1L2, NKTR, DLG4, RGS4, GPATCH8, UBR3, CCSER1, GALNT7, NOS1, WWP1, PAFAH1B2, EBF1, KPNA3, CDK6, TMEM184B, ADAMTSL3,
OSBPL6, SCAF11, BTLA, COPS2, SCN1A, ICE1, STYX, ANKIB1, FAF2, RNMT, HTR4, EIF4B, MYB, CDC23, PIK3R1, PHF20, CHST11, PDS5A, ACTG1, UBE2Q1, HAPSTR1, AGO4, CARM1, MCFD2, EFNB2,
SPRY1, PITPNA, TNS3, ADGRB3, CCDC178, EIF4EBP2, CELF2, RORA, CTNND1, WASF3, CREB5, RAB40B, FGF7, SLC35B2, RFWD3, CXorf38, CCNYL1, AKAP13, SUZ12, IRS2, SLC35A3, PAQR9, UBE2O, ZNRF3, KLF4,
ITGA2, VCF1, KPNA4, G3BP2, SLC5A3, BCL2L13, TRABD2B, FZD4, DCAF5, HOXD10, FOXJ3, MAP4, EN2, EIF1AX, EDA, ANK3, RASSF5, PRKG1, RFX7, EOMES, SLC71A2, KCNH1, CDC27, SLC1A2, ABCF1,
CCSER2, FOXJ2, VAMP8, FRMD4A, KATNBL1, PIEZO1, BAZ2A, NMT2, IHH, TRIM26, GNAI3, DKK1, GALC, ZNF449, POLDIP2, YAF2, WNT4, DCP1A, DPYSL3, ERLIN1, MAF1, SNX30, MGST2, CNTNAP1, RUNX1T1,
CHD2, ZBTB8A, PWWP2B, HIGD1A, UBE2R2, FCHSD1, ARHGAP5, ATXN7L1, SNX13, TMEM35A, TNFAIP3, ADGRA2, CD69, FGF18, GNPNAT1, GK, DCUN1D4, CNNM2, APBA1, FAM110C, TMEM248, HNRNPA2B1, SPTBN4, SYNRG, BCKDK,
RASSF8, GREM2, FNBP1L, ENTREP3, HUWE1, SLN, STRIP1, CDV3, RIMS3, P3H2, MYBL1, DCLK1, STRN, CC2D1B, UQCC1, SLAIN2, NR2C2, AK2, PHF5A, NSD2, SOX6, OGT, BAZ2B, PER3, UNC80,
CCNJ, THY1, PLEKHA1, TENT4B, ZKSCAN1, PRR14L, MXD4, SOCS7, NRIP1, LRRC8D, SOS1, ST8SIA4, CDK5R1, CD164L2, HOXC10, JAK1, KCNC4, MTMR4, FRYL, MAP3K3, JOSD1, LRRC55, PAIP2B, PLAG1, CAMKV,
MMP24, NUDT8, GTPBP2, SLITRK1, FRK, ZNF687, CAMKK1, DCUN1D5, SLC68A1, PSMF1, SBNO1, FAM168B, KCND1, SH3BP5L, GRIA4, SYT2, ENTPD7, HCFC1, SMCHD1, KPNA1, AMMECR1, PRP4K, ADAMTSL2, SLITRK3, KRTAP4-4,
SPSB4, CCNE1, ZYX, PURB, UBE2W, CCDC6, APPL1, BLMH, TMEM121B, NR1D2, ABL2, EML4, REST, RDH10, BTRC, VCP, TRIM9, DENND1B, KIF3B, PALM2AKAP2, NUFIP2, ANKRD44, TGIF2, ANKFY1, PPP3R1,
TMEM250, TLK1, DCAF10, SOWAHC, BSDC1, TMEM25, TNRC6B, MAML1, RASL12, PHC1, USP47, SNX18, TNPO1, NOL4L, CRELD1, DCUN1D3, NUAK1, DNAJC3, NAA15, CCDC50, PPM1E, ADD1, PRKAB2, PRMT8, AP3M1,
LUZP1, FBXL20, CYRIA, KCMF1, PIANP, CAMK2G, SEMA6A, EPM2AIP1, DUSP15, SIK2, RC3H1, CCDC85C, FEM1C, NREP, HLF, PPP2R5C, ZC3H12C, HTT, SARM1, NFIB, FAM219A, UHMK1, SSH2, CGGBP1, MAPKBP1,
SLC8A2, CACNA1C, RIF1, CHRM1, TFCP2L1, MBNL3, BACH2, NECTIN1, MGA, ARHGAP32, PCARE, AFF4, SPRY3, LRP1, HYCC2, ELAVL3, PDE4D, TULP4, SLC2A13, MFAP3, PI4KB, ETV6, BTG2, IKZF4, KLHL18,
KMT2D, CNOT6L, MTF1, KIAA0232, THRB, VOPP1, MAPK1IP1L, TARDBP, EXOC5, TRAF3, INO80D, MIB1, C6orf120, TOB2, ATXN1L, CALU, PTPN14, SPAG9, CREBRF, FURIN, UBFD1, PRTG, PELI2, NAV1, SCAI,
RNF24, CLSPN, HIPK2, BCL2L2, KHNYN, ZDHHC3, IPO9, TSPAN9, LIN28A, RAB11FIP4, KY, RTKN2, PEG10, SEC22C, ZC3H12B, RIMKLB, FBXL18, TBL1XR1

Gene list: hsa-miR-103a
Link: http://www.targetscan.org/cgi-bin/targetscan/vert_70/targetscan.cgi?mirg=hsa-miR-103a
